Organism: Aspergillus nidulans FGSC A4
Source: Gene Ontology annotations
Aspect: biological process
Evidence codes: IEA electronic annotation

Genes annotated directly (1):
- aof2 (putative lysine-specific histone demethylase Aof2): involved in, IEA

GO term: heterochromatin boundary formation
A process that forms a boundary that limits the spreading of heterochromatin along a chromosome.
Identifier: GO:0033696
Synonyms: regulation of extent of heterochromatin formation
Parent terms: is a heterochromatin organization; part of heterochromatin formation
